Organism: Danio rerio
Source: FishEnrichr library Phenotype GeneRIF Predicted zscore
Set type: genes predicted for the term from their co-expression with genes already linked to it

Genes (100):
- ackr3b (atypical chemokine receptor 3b)
- actl6a (actin like 6A)
- ajuba (ajuba LIM protein)
- alcamb (activated leukocyte cell adhesion molecule b)
- anxa3a (annexin A3a)
- arf1 (ARF GTPase 1)
- bmp2b (bone morphogenetic protein 2b)
- bms1 (BMS1 ribosome biogenesis factor)
- ccndx (cyclin Dx)
- cd2ap (CD2 associated protein)
- cdkn1ca (cyclin dependent kinase inhibitor 1Ca)
- cdx4 (caudal type homeobox 4)
- cemip2 (cell migration inducing hyaluronidase 2)
- cers2b (ceramide synthase 2b)
- cfl1l (cofilin 1 (non-muscle), like)
- crabp2b (cellular retinoic acid binding protein 2, b)
- cxcl12b (C-X-C motif chemokine ligand 12b)
- cyp26c1 (cytochrome P450 family 26 subfamily C member 1)
- cyp2aa9 (cytochrome P450, family 2, subfamily AA, polypeptide 9)
- dbx1b (developing brain homeobox 1b)
- dla (deltaA)
- dld (deltaD)
- dlx5a (distal-less homeobox 5a)
- dpy30 (dpy-30 histone methyltransferase complex regulatory subunit)
- efnb2b (ephrin B2b)
- eif1axb (eukaryotic translation initiation factor 1A X-linked b)
- ewsr1a (EWS RNA binding protein 1a)
- fbl (fibrillarin rRNA 2'-O-methyltransferase)
- fezf2 (FEZ family zinc finger 2)
- fgf24 (fibroblast growth factor 24)
- fgf3 (fibroblast growth factor 3)
- fgf8a (fibroblast growth factor 8a)
- foxc1a (forkhead box C1a)
- frem1b (Fras1 related extracellular matrix 1b)
- fzd7a (frizzled class receptor 7a)
- gar1 (GAR1 ribonucleoprotein)
- gata2a (GATA binding protein 2a)
- gbx2 (gastrulation brain homeobox 2)
- gli2a (GLI family zinc finger 2a)
- gpc4 (glypican 4)
- gsc (goosecoid)
- hdac1 (histone deacetylase 1)
- her2 (hairy-related 2)
- her8a (hairy-related 8a)
- hes3 (hes family bHLH transcription factor 3)
- hoxc9a (homeobox C9a)
- hoxd4a (homeobox D4a)
- hspb1 (heat shock protein family B (small) member 1)
- id1 (inhibitor of DNA binding 1, HLH protein)
- irx7 (iroquois homeobox 7)
- ism1 (isthmin 1)
- jupa (junction plakoglobin a)
- kri1 (KRI1 homolog)
- lamb1a (laminin subunit beta 1a)
- lfng (LFNG O-fucosylpeptide 3-beta-N-acetylglucosaminyltransferase)
- lmx1ba (LIM homeobox transcription factor 1, beta a)
- lum (lumican)
- meox1 (mesenchyme homeobox 1)
- metap2b (methionyl aminopeptidase 2b)
- msgn1 (mesogenin 1)
- myf5 (myogenic factor 5)
- naca (nascent polypeptide associated complex subunit alpha)
- net1 (neuroepithelial cell transforming 1)
- neurog1 (neurogenin 1)
- nkx2.7 (NK2 transcription factor related 7)
- nkx6-2 (NK6 homeobox 2)
- nog1 (noggin 1)
- nom1 (nucleolar protein with MIF4G domain 1)
- nop10 (NOP10 ribonucleoprotein homolog (yeast))
- olig4 (oligodendrocyte transcription factor 4)
- otx2a (orthodenticle homeobox 2a)
- pak2a (p21 protein (Cdc42/Rac)-activated kinase 2a)
- pcdh18b (protocadherin 18b)
- pes1 (pescadillo ribosomal biogenesis factor 1)
- ptmab (prothymosin alpha b)
- rax (retina and anterior neural fold homeobox)
- ripply1 (ripply transcriptional repressor 1)
- rpl22 (ribosomal protein L22)
- rpl36 (ribosomal protein L36)
- rps19 (ribosomal protein S19)
- sae1 (SUMO1 activating enzyme subunit 1)
- scinla (scinderin like a)
- sec31a (SEC31 homolog A, COPII coat complex component)
- selenoh (selenoprotein H)
- serpinh1b (serpin peptidase inhibitor, clade H (heat shock protein 47), member 1b)
- sfrp1a (secreted frizzled-related protein 1a)
- six3b (SIX homeobox 3b)
- smo (smoothened, frizzled class receptor)
- sox11a (SRY-box transcription factor 11a)
- sp9 (sp9 transcription factor)
- ssrp1a (structure specific recognition protein 1a)
- tfap2a (transcription factor AP-2 alpha)
- tfap2c (transcription factor AP-2 gamma (activating enhancer binding protein 2 gamma))
- tp53 (tumor protein p53)
- tp63 (tumor protein p63)
- wls (Wnt ligand secretion mediator)
- wnt3a (wingless-type MMTV integration site family, member 3A)
- wnt5b (wingless-type MMTV integration site family, member 5b)
- yap1 (Yes1 associated transcriptional regulator)
- ybx1 (Y box binding protein 1)

Set: anterior lateral line ganglion
